# Acid-Labile Subunit Deficiency

Organism: Homo sapiens
Source: Rat Genome Database disease ontology annotations
Evidence codes: IAGP association of genotype and phenotype

Associated with severely reduced IGF1 and IGFBP3 concentrations and mild growth retardation. (OMIM)

Genes annotated directly (1):
- IGFALS (insulin like growth factor binding protein acid labile subunit): IAGP from ClinVar; IAGP from OMIM; IAGP from ClinVar PMID:17726072; 6 more

Identifier: DOID:9008272
Synonyms: ACLSD; IGFALS-RELATED CONDITION; IGFALS-RELATED DISORDERS; SHORT STATURE DUE TO PRIMARY ACID-LABILE SUBUNIT DEFICIENCY
Parent terms: is a Growth Disorders
